Organism: Homo sapiens
Source: ChEA3 tissue library, ovary
Content: genes co-expressed with the factor in samples of this tissue

Co-expressed genes (300):
TSPAN5, TWIST2, CBLN1, CDC42EP2, C1orf50, RP11-142C4.4, BAX, ANPEP, FXN, TMEM171, TEAD4, JPH2, E2F4, MRPL45, FOSL1, CLMB, TRBV8-2, PLEK2, VSTM1, BOP1, TBC1D2, GNA15, RP11-810K23.9, FERMT1, EMP3,
PROSER2, KRTAP2-3, G0S2, RASGRP1, SAV1, GPRC5D, SOCS1, NKX2-8, PARVB, ARPC5L, LRRC20, CHST11, BATF3, SLC22A3, TMEM256-PLSCR3, NOC4L, COTL1, SMTN, PERM1, RP4-673D20.4, PITX1, RP11-810K23.10, EIF2B5, RP11-542C16.2, AP2S1,
TOR4A, PABPC1, CDH4, WNT5B, MAP3K11, DKC1, APLN, NTSR1, TIMM9, PKN3, XRCC3, CLEC11A, TMEM44, TMEM250, FOXD1, ATOX1, FMN1, C11orf68, MON1A, DDB2, AL354828.1, AC090283.3, RP11-255M6.1, DAGLA, MIOX,
PINX1, MARCHF4, ENG, R3HCC1, HMGB1P3, E2F1, EHD1, ZGPAT, UPF3AP3, ECSCR, DTYMK, RP11-989E6.13, ACP7, TRAV39, ATAD3A, CDCA4, NETO1, RBBP8, IER5, RIN3, MT2A, KCNJ5-AS1, RP11-820K3.2, KCNG1, NME6,
ANP32B, ALDH1A3, FOXM1, TOP3A, AARSD1, MRPS2, EEF2KMT, WDR5, P2RX3, GINS4, PPP6R1, MET, LRRC2, OAF, ARHGDIA, KRT80, TIE1, SENP3-EIF4A1, PEAR1, GPR4, BRMS1, SIRPB3P, CHIT1, CISD3, RP11-388M20.7,
RPSAP22, GPRIN1, CCL15, SLC6A11, EHD4, KLF16, RRS1, CTB-60B18.23, TTC31, RP11-261C10.7, OR4A21P, CDC6, NTF6G, MELTF, ISCA2, TSGA10IP, TAFA3, PCGF6, INPP5E, EMG1, PRDM8, FBXO45, FANCE, HMGA1, NOL12,
CHEK1, PPAN, CCDC142, RP13-685P2.7, FAM24B, RPL29P19, TNS4, GLYATL1P2, PYY2, RPL5P1, AKAP12, PSMD2, CCDC137, POP1, SLC19A1, ERICH4, RP4-800M22.1, FCF1, THOP1, ADRB2, RP11-12M9.3, ALOXE3, SEC22C, COMMD5, RPL26P19,
CYP24A1, CCM2, NRGN, ALX3, PFDN2, METRNL, NLK, AL353662.1, TCHP, PABPC1P4, DHX9P1, THAP12P8, PHF19, FJX1, ME3, ROBO4, SCHIP1, DRAP1, CEACAMP11, RP11-214N16.2, RNF19BPX, KLK2, FAM186B, SIPA1, ABC7-481722F1.1,
SORBS3, POLR2J4, RPS6KA4, METAP2, LTO1, CDC20, RAD51, CACTIN, RP5-827C21.1, PXN, RP11-758N13.3, GRWD1, RBPMS2P1, SLC25A37, LOC102724594, RP11-386I14.2, ABCD1P4, KCNK16, RP11-529H20.3, MRPS21P9, C19orf25, PRSS3, DDX55, OR11Q1P, AC171558.3,
RP4-791K14.2, RP11-501C14.9, MAP6D1, TGM2, IL40, CAPN15, SERPINB7, FAM222A, ADCK5, RECQL4, RP11-554D14.3, PRDM12, MS4A10, RP11-30M20.1, DOHH, AC125238.3, HYI, OXCT2, QSOX2, HSPB9, CTDNEP1, AC017104.4, ANKRD20A10P, NOSIP, MTCYBP11,
C5AR2, HEXIM1, BID, ARL2BPP3, RP11-528A10.1, EED, FEN1, RP11-402P6.9, LARP1BP2, FTH1P20, PLA2G12AP1, BOK, MRPL16, MUC6, RP11-390K5.1, NEU2, SPMIP9, ENDOV, MRPL10, ELOCP20, KCNF1, RP11-466G12.2, SLC35G2, LMAN1L, RP11-475I24.7,
BOLA3P2, PRRC2CP1, NDOR1, RHNO1, RP11-74E24.2, RP11-298C3.2, ZNF668, PLK3, IARS2P1, HOXC4, RP11-109P14.2, MZT2A, RP11-640N20.6, CACNG2, DNM1P30, SRM, PES1P1, RP11-167N4.5, H2BC16P, CH17-13I23.3, IPPKP1, ANKRD54P1, HOXB2, UBE2S, CANT1

Transcription factor: SOX7 (SRY-box transcription factor 7)
